Gene signatures from one study
Organism: Homo sapiens
Source: MSigDB 2026.2.Hs, chemical and genetic perturbations
Publication: Göring HH et al., PMID 17873875
Datasets: E-TABM-305

Quantitative differences in gene expression are thought to contribute to phenotypic differences between individuals. We generated genome-wide transcriptional profiles of lymphocyte samples from 1,240 participants in the San Antonio Family Heart Study. The expression levels of 85% of the 19,648 detected autosomal transcripts were significantly heritable. Linkage analysis uncovered >1,000 cis-regulated transcripts at a false discovery rate of 5% and showed that the expression quantitative trait loci with the most significant linkage evidence are often located at the structural locus of a given transcript. To highlight the usefulness of this much-enlarged map of cis-regulated transcripts for the discovery of genes that influence complex traits in humans, as an example we selected high-density lipoprotein cholesterol concentration as a phenotype of clinical importance, and identified the cis-regulated vanin 1 (VNN1) gene as harboring sequence variants that influence high-density lipoprotein cholesterol concentrations.

GOERING_BLOOD_HDL_CHOLESTEROL_QTL_CIS
Top scoring cis-regulated QTL (quantitative trait loci) influencing blood levels of high-density lipoprotein (HDL) cholesterol. Source: Table 2S.
13 genes: RPL14, GSTM1, LGALS2, HLA-DRB5, LINC00339, UTS2, TIMM10, IKZF1, HLA-DRB3, UBA52, RPS26, PPA2, TMEM176B

GOERING_BLOOD_HDL_CHOLESTEROL_QTL_TRANS
Top scoring trans-regulated expression quantitative trait loci (eQTL) influencing blood levels of high-density lipoprotein (HDL) cholesterol. Source: Table 3S.
14 genes: CYP4F35P, EPB41L4A, FLT4, KLK3, LDLRAD4, MAPK8IP1, MPO, MSI1, NACC2, PAF1, SCRIB, SELENON, SLC35D4, ZC3HC1
